# Sertoli cells, Testicle

Organism: Ovis aries
Source: singleCellBase
Tissue: Testicle

Markers, PMID 33197070 (4):
FATE1, BEX2, LOC101105017, SOX9

Papers: Characterization of sheep spermatogenesis through single-cell RNA sequencing
